Organism: Homo sapiens
Source: Harmonizome dataset HMDB Metabolites of Enzymes
Set type: metabolite
Association: protein-metabolite associations by manual literature curation
Measurement: association by literature curation

Genes (34):
- APOA1 (apolipoprotein A1)
- APOA4 (apolipoprotein A4)
- APOA5 (apolipoprotein A5)
- APOB (apolipoprotein B)
- APOC3 (apolipoprotein C3)
- APOE (apolipoprotein E)
- CD36 (CD36 molecule (CD36 blood group))
- CEL (carboxyl ester lipase)
- CES1 (carboxylesterase 1)
- CETP (cholesteryl ester transfer protein)
- CPT1A (carnitine palmitoyltransferase 1A)
- CPT1B (carnitine palmitoyltransferase 1B)
- CPT2 (carnitine palmitoyltransferase 2)
- DGAT1 (diacylglycerol O-acyltransferase 1)
- DGAT2 (diacylglycerol O-acyltransferase 2)
- LIPA (lipase A, lysosomal acid type)
- LIPC (lipase C, hepatic type)
- LIPE (lipase E, hormone sensitive type)
- LIPF (lipase F, gastric type)
- LIPG (lipase G, endothelial type)
- LPL (lipoprotein lipase)
- MGLL (monoglyceride lipase)
- MOGAT1 (monoacylglycerol O-acyltransferase 1)
- MOGAT2 (monoacylglycerol O-acyltransferase 2)
- MOGAT3 (monoacylglycerol O-acyltransferase 3)
- MTTP (microsomal triglyceride transfer protein)
- P4HB (prolyl 4-hydroxylase subunit beta)
- PLB1 (phospholipase B1)
- PNLIP (pancreatic lipase)
- PNLIPRP1 (pancreatic lipase related protein 1)
- PNLIPRP2 (pancreatic lipase related protein 2 (gene/pseudogene))
- PNPLA3 (patatin like domain 3, 1-acylglycerol-3-phosphate O-acyltransferase)
- PNPLA4 (patatin like domain 4, phospholipase and triacylglycerol lipase)
- SLC27A1 (solute carrier family 27 member 1)

Gene list: TG(20:1(11Z)/20:4(5Z,8Z,11Z,14Z)/18:3(6Z,9Z,12Z))
Link: http://www.hmdb.ca/metabolites/HMDB50666
